microRNA set: CAAGUCA
Species: Homo sapiens
Database: miEAA, miRBase Seed family mature

microRNAs (1):
- hsa-miR-224-5p
